# ciliary pocket membrane

Organism: Rattus norvegicus
Source: Gene Ontology annotations
Aspect: cellular component
Evidence codes: IEA electronic annotation; ISO sequence orthology; ISS sequence or structural similarity

That part of the plasma membrane found in the ciliary pocket (also called flagellar pocket).

Genes annotated directly (3):
- Ehd3 (EH-domain containing 3): located in, ISS; ISO
- Snap29 (synaptosome associated protein 29): located in, ISS; ISO
- Ehd1 (EH-domain containing 1): located in, ISS; IEA; ISO

Identifier: GO:0020018
Synonyms: cilial pocket membrane; cilium pocket membrane; flagellar pocket membrane
Parent terms: is a ciliary membrane; part of ciliary pocket
